Organism: Bos taurus
Source: Gene Ontology annotations
Aspect: molecular function
Evidence codes: EXP inferred from experiment; IDA direct assay; IEA electronic annotation; ISS sequence or structural similarity; TAS traceable author statement

Genes annotated directly (3):
- EXT1 (exostosin glycosyltransferase 1): contributes to, ISS; IEA | enables, IEA
- EXT2 (exostosin glycosyltransferase 2): enables, EXP PMID:10639137; IDA PMID:11256613; IDA PMID:9756849; TAS PMID:9756849; 1 more
- EXTL1 (exostosin like glycosyltransferase 1): enables, IEA

GO term: glucuronosyl-N-acetylglucosaminyl-proteoglycan 4-alpha-N-acetylglucosaminyltransferase activity
Catalysis of the reaction: 3-O-{[(1->4)-beta-D-GlcA-(1->4)-alpha-D-GlcNAc](n)-(1->4)-beta-D-GlcA-(1->3)-beta-D-Gal-(1->3)-beta-D-Gal-(1->4)-beta-D-Xyl}-L-seryl-[protein] + UDP-N-acetyl-alpha-D-glucosamine = 3-O-{alpha-D-GlcNAc-[(1->4)-beta-D-GlcA-(1->4)-alpha-D-GlcNAc](n)-(1->4)-beta-D-GlcA-(1->3)-beta-D-Gal-(1->3)-beta-D-Gal-(1->4)-beta-D-Xyl}-L-seryl-[protein] + H+ + UDP.
Identifier: GO:0050508
Synonyms: glucuronosyl-N-acetylglucosaminyl-proteoglycan 4-a-N-acetylglucosaminyltransferase activity
Parent terms: is a acetylglucosaminyltransferase activity
